microRNA set: GO0005025 transforming growth factor beta receptor activity type i
Species: Mus musculus
Database: miEAA, miRWalk GO mature

microRNAs (9):
mmu-miR-340-5p, mmu-let-7b-5p, mmu-miR-297a-5p, mmu-miR-15a-5p, mmu-miR-301b-3p, mmu-miR-122-5p, mmu-miR-425-5p, mmu-miR-7b-5p, mmu-miR-541-5p
